Organism: Homo sapiens
Source: DSigDB
Evidence: kinase inhibitor profiling, Kinome Scan panel

Targets (49):
- MINK1 (misshapen like kinase 1): Kd 310.0 nM
- CLK2 (CDC like kinase 2): Kd 420.0 nM
- CLK1 (CDC like kinase 1): Kd 910.0 nM
- STK10 (serine/threonine kinase 10): Kd 280.0 nM
- MAP3K19 (mitogen-activated protein kinase kinase kinase 19): Kd 48.0 nM
- RPS6KA2 (ribosomal protein S6 kinase A2): Kd 280.0 nM
- CILK1 (ciliogenesis associated kinase 1): Kd 240.0 nM
- TBK1 (TANK binding kinase 1): Kd 970.0 nM
- GRK1 (G protein-coupled receptor kinase 1): Kd 800.0 nM
- PIP5K1A (phosphatidylinositol-4-phosphate 5-kinase type 1 alpha): Kd 690.0 nM
- HIPK2 (homeodomain interacting protein kinase 2): Kd 140.0 nM
- RIOK1 (RIO kinase 1): Kd 810.0 nM
- DAPK1 (death associated protein kinase 1): Kd 970.0 nM
- PRKD2 (protein kinase D2): Kd 890.0 nM
- LATS2 (large tumor suppressor kinase 2): Kd 640.0 nM
- PKN1 (protein kinase N1): Kd 350.0 nM
- PDPK1 (3-phosphoinositide dependent protein kinase 1): Kd 700.0 nM
- AAK1 (AP2 associated kinase 1): Kd 900.0 nM
- MAP4K2 (mitogen-activated protein kinase kinase kinase kinase 2): Kd 290.0 nM
- STK3 (serine/threonine kinase 3): Kd 960.0 nM
- PIM3 (Pim-3 proto-oncogene, serine/threonine kinase): Kd 12.0 nM
- RIOK3 (RIO kinase 3): Kd 650.0 nM
- RPS6KA1 (ribosomal protein S6 kinase A1): Kd 400.0 nM
- DMPK (DM1 protein kinase): Kd 280.0 nM
- TAOK3 (TAO kinase 3): Kd 97.0 nM
- HIPK1 (homeodomain interacting protein kinase 1): Kd 230.0 nM
- SLK (STE20 like kinase): Kd 400.0 nM
- KIT (KIT proto-oncogene, receptor tyrosine kinase): Kd 760.0 nM
- RPS6KB1 (ribosomal protein S6 kinase B1): Kd 210.0 nM
- PIM1 (Pim-1 proto-oncogene, serine/threonine kinase): Kd 270.0 nM
- GRK4 (G protein-coupled receptor kinase 4): Kd 590.0 nM
- HIPK3 (homeodomain interacting protein kinase 3): Kd 77.0 nM
- CHEK1 (checkpoint kinase 1): Kd 540.0 nM
- MAPK15 (mitogen-activated protein kinase 15): Kd 88.0 nM
- CDK4 (cyclin dependent kinase 4): Kd 280.0 nM
- MAP3K2 (mitogen-activated protein kinase kinase kinase 2): Kd 710.0 nM
- PRKCQ (protein kinase C theta): Kd 2.5 nM
- GRK7 (G protein-coupled receptor kinase 7): Kd 310.0 nM
- MYLK (myosin light chain kinase): Kd 290.0 nM
- MAP2K4 (mitogen-activated protein kinase kinase 4): Kd 930.0 nM
- PIP5K1C (phosphatidylinositol-4-phosphate 5-kinase type 1 gamma): Kd 510.0 nM
- NUAK2 (NUAK family kinase 2): Kd 320.0 nM
- PRKCD (protein kinase C delta): Kd 3.6 nM
- DYRK1A (dual specificity tyrosine phosphorylation regulated kinase 1A): Kd 250.0 nM
- BMP2K (BMP2 inducible kinase): Kd 430.0 nM
- PIP4K2B (phosphatidylinositol-5-phosphate 4-kinase type 2 beta): Kd 830.0 nM
- FLT3 (fms related receptor tyrosine kinase 3): Kd 280.0 nM; Kd 130.0 nM; Kd 980.0 nM; Kd 210.0 nM
- PRKCE (protein kinase C epsilon): Kd 11.0 nM
- MAP3K3 (mitogen-activated protein kinase kinase kinase 3): Kd 170.0 nM

Compound: LY-333531
